gallbladder smooth muscle
Mus musculus, Alliance of Genome Resources curated wild-type expression

Identifier: EMAPA:35373
Parent terms: is a smooth muscle tissue; part of gallbladder
Aspect: anatomical structure

Genes expressed here (4):
- Axl (AXL receptor tyrosine kinase): (TS28, knock-in reporter)
- Acta2 (actin alpha 2, smooth muscle, aorta): (TS28, immunohistochemistry) PMID:11809759
- Efemp2 (epidermal growth factor-containing fibulin-like extracellular matrix protein 2): (TS28, knock-in reporter)
- Gabbr1 (gamma-aminobutyric acid type B receptor subunit 1): (TS28, knock-in reporter)
